Disease: developmental and epileptic encephalopathy 89
Species: Homo sapiens
Database: GenCC gene-disease validity submissions
Identifier: MONDO:0030856

Genes (1):
- GAD1 (glutamate decarboxylase 1): strong (autosomal recessive, Labcorp Genetics (formerly Invitae)) PMID:32282878 PMID:32705143; limited (autosomal recessive, G2P) PMID:15571623; strong (autosomal recessive, PanelApp Australia) PMID:15571623
